PMC6135898-mmc2.xlsx-DE Genes In SF And E8 2Lines-484 Genes Up-Regulated In WAB0069 E8
Homo sapiens, Enrichr library Rummagene signatures

Study: PMC6135898
Set type: gene sets mined from supplementary tables of open-access papers
Resource: https://rummagene.com/

Labelled up (435):
SLC7A1, CRAMP1, TBC1D14, SULF2, DENND4B, ABAT, PPM1F, TMEM178A, SRRM3, H4C16, GGT7, H4C5, CDC14B, ZNF286A, MINDY1, EEPD1, SLC39A13, SYDE2, SLC25A42, TWIST2, ZNF592, GTF2IRD1, TMEM135, H4C8, IGF2R,
ETFDH, RFTN2, PRPF40B, VWDE, FAM135A, TAB3, SAXO6, ADAM22, H3C13, TTC33, TTC8, CD7, PLEKHB1, SLC35E4, ATOSB, ANKS1A, IPO13, SREBF1, SHROOM2, MARVELD2, MAF, HLA-DOA, MYPOP, HAUS3, H4C15,
GDPD2, SLC4A8, BMERB1, PIGV, H4C13, TMEM51, IL17RD, CGN, TMEM151A, DGCR8, TTLL3, PLXNA1, NKD1, ZSWIM4, BLTP2, KCNN1, PIGQ, CCDC88B, MGAT4B, OTUD3, PPFIBP2, LMTK3, TMEM108, JAM2, MATN4,
FAM114A2, MAP3K4, PPP1R15A, KLHL21, DNAAF4, SUSD4, SIL1, H3C14, TMEM87B, CDC14C, CAND2, APPL2, MFAP4, TEKT2, ERCC6L, CASP2, LMO3, MED17, EPB41L4A, PRKAG2, CLK4, STARD10, PLEKHO2, SMIM13, ZFPM1,
MOB3A, SLC7A11, ABHD13, SHANK2, PFKFB2, DNAJC24, NETO2, SKA1, PIP5KL1, CEP162, ABCC4, PABPC3, OLFML2B, DMRTA1, RCBTB1, TAF5L, RHOF, GABARAP, RIC8B, DOCK6, ZNF513, SKIDA1, SLAIN1, H4C14, SELENBP1,
SCARF1, NTM, MSL3, ADGRL3, DOCK1, H4C6, ATP7B, CWF19L1, H4C1, IFITM1, TUBE1, TNNT2, TMEM131, NOL3, SLFN13, ABITRAM, SLC26A2, U2AF1L4, NAA40, PINK1, SLC35A2, KREMEN2, SBSPON, LRRC2, PALM3,
HINT3, TCHP, RORB, FZD9, POLE2, ZNF880, TRIML2, RSPH3, GDF3, ELMOD2, MAST2, CTBS, MAGEL2, INTS1, ITGA2B, EXOC3, ENOX2, GPSM2, MYLK, FAIM, EPHA2, PTPN18, PIPOX, ENO3, ZNF286B,
IL17RA, PRKAR2B, MARF1, ZFTA, EPB41L1, SLC38A5, SOCS3, ALOX12, UGT3A2, SOX5, DIS3L, SYTL1, ARMCX5-GPRASP2, CCNE1, FBH1, PARP6, ELK1, LYSMD1, FAM184B, NEK8, NPLOC4, KHDRBS2, GNA13, SOS1, ZCCHC4,
NLRP2, PKN1, BFSP1, TSPYL5, CEP295, IQCK, CACHD1, SCLT1, SLFN12, PDP2, EIF5A2, BORCS7, PLPP6, MOGS, TSC1, CPE, SLC25A21, ST7L, ZSCAN2, PIGO, SAP30L, ZNF618, GPR153, LRP10, ZNF516,
ARAF, STAP2, TCL1B, EARS2, B4GALT1, TRPC1, SLC20A2, MEIOC, B4GALT2, TRAF5, BIK, RUSF1, TPP1, H3C2, STAT5B, PPP1R37, NID1, FAM174A, ANGEL2, RCOR2, FLCN, PRRG3, FZD6, RTTN, ACVR2A,
THEM4, NDRG2, FRY, CYB5R1, HERC1, TUBB4A, DGAT1, ZNF605, SLC49A3, PDE6B, FAM185A, TRMT9B, L2HGDH, SLC25A53, SLC35G1, SARNP, EFNA1, EFCAB10, HELQ, UGT3A1, RAD52, ZNF251, TESC, CCNF, SPSB4,
ATP8B3, TMEM37, AHSP, TSPYL4, NHSL1, TMEM182, CDH6, EPHX1, SF3A2, ZBTB10, SLC25A19, H3C15, SFMBT1, PDGFC, TTI1, H4C11, TRIL, MICAL1, B3GNT5, TUB, ECE1, PTCH1, PABPC1, OSBPL11, CA7,
PRPF3, NAAA, EFNB3, TDRKH, CLASP1, H4C9, CHST13, MVP, BTBD2, TMEM263, ID4, VEPH1, IGFBP4, FBXL19, LYSMD2, PHLDB2, STK39, EPDR1, MEGF8, LAMA2, TXNDC11, TMEM267, ST3GAL6, H4C2, MPP2,
IP6K1, VASN, PEAK1, PPP1R12B, ANKRD49, ST6GALNAC3, DCAF17, UVSSA, SLC39A9, ARHGAP42, TMEM35A, PLS1, FGF19, ZNF189, TTC21B, RALGAPA1, DNAJC16, DARS2, FOXRED2, DDAH1, NLRP7, BRAF, EXOC2, LDHC, VTI1A,
SH3RF1, TOM1, H4C3, AVL9, RBP7, H4C4, ULK3, LIFR, GRAMD1B, CES4A, ARB2A, MSRA, TBX6, TAFA3, CCDC71L, ST6GALNAC4, ZFAND2A, UNC13A, EPPK1, HSD11B2, IRX2, CIAO3, GREB1, MFAP5, TRAF3,
FANCB, CSPP1, SLC30A6, TRAPPC12, PLEKHF2, SYP, DCBLD1, RFFL, SLFN11, CALN1, RINL, LMAN2L, ZBTB1, ARHGEF16, PAQR3, FAM193B, CTXN1, SHCBP1, SEC24C, EVA1A, CASD1, SCML2, ZNF212, FAM117A, DPYSL4,
FNDC3B, PI4KA, DAW1, NXPE3, MFSD6, RWDD2A, ERLIN1, LRRC45, KLHL36, ARHGAP21, H4C12, RNF207, TSLIG3C, TK2, OTUD5, PTPRK, POGLUT2, IFITM3, GPRASP2, PSMB9, TMEM145, DOLPP1, ZNF672, SLFN12L, TTLL7,
BCL2L10, SUGCT, TJP3, RFX1, EFHC2, FAM228B, SSTR2, GABRA5, MAZ, EME1
